# glycerol metabolic process (GO:0006071)

Organism: Drosophila melanogaster
Source: FlyEnrichr library GO Biological Process GeneRIF
Set type: genes linked to the term through PubMed papers that mention both

Genes (11):
Dcr-1, Gr64e, mino, Lpin, Ir60b, loqs, inaE, cbt, Gpat4, mTor, Nep4
